GO term: 8-oxo-7,8-dihydroguanosine triphosphate pyrophosphatase activity
Species: Bos taurus
Database: Gene Ontology annotations
Description: Catalysis of the reaction: 8-oxo-7,8-dihydroguanosine triphosphate (8-oxo-GTP) + H2O = 8-oxo-7,8-dihydroguanosine diphosphate (8-oxo-GDP) + phosphate. 8-oxo-7,8-dihydroguanosine triphosphate (8-oxo-GTP) is the oxidised form of the free guanine nucleotide and can act as a potent mutagenic substrate for transcription.
Identifier: GO:0008413
Synonyms: 7,8-dihydro-8-oxoguanine-triphosphatase activity; 8-oxo-7,8-dihydroguanine triphosphatase activity; 8-oxo-7,8-dihydroguanosine triphosphatase activity; 8-oxo-GTPase activity
Parent terms: is a nucleoside triphosphate diphosphatase activity
Aspect: molecular function
Evidence codes: IBA biological aspect of ancestor; IEA electronic annotation

Genes annotated directly (2):
- NUDT1 (nudix hydrolase 1): enables, IEA; IBA
- NUDT15 (nudix hydrolase 15): enables, IEA
